KLF1 (KLF transcription factor 1)
Homo sapiens, ChEA3 tissue library, innate immunity

Content: genes co-expressed with the factor in samples of this tissue

Co-expressed genes (300):
GATA1, RP11-287J9.1, C1GALT1C1L, RP1-90J20.14, HBD, CTC-788C1.2, HBQ1, PNMT, RP11-719K4.3, RP11-589F4.2, NTF6B, IGKV1OR2-118, RP11-511P7.4, TMPOP1, CA1, CTA-85E5.7, TRBV16, RHAG, HBG2, PRSS57, RPL12P46, GYPB, HBM, RPL17P40, ATP5MGP5,
ALAS2, HBB, ZACNP1, AC100821.1, HDC, AHSP, SUMO2P12, HBA2, PPA1, RP11-330M2.3, MYL4, EPB42, OR5BC1P, HBA1, HBG1, YRDCP1, NDUFB4P3, RP11-163O19.11, H3P6, AC079767.3, PRMT1P1, ATP23, ANK1, AC073264.6, SELENBP1,
SMIM24, RP5-891H21.1, ANAPC10P1, S100A12, AC004159.1, TFR2, RAD1P1, ARL4A, HEMGN, OR2AL1P, TEX13B, ZBTB16, RPL23AP72, PDZK1IP1, SOX5P1, EPGN, IGHV7-34-1, EPOR, RP11-29B11.5, ANKRD10, RNASE3, CMTM5, AK3P2, ECH1, TMEM179B,
RP11-342L8.2, RPL31P47, NAPRT, KCNH2, IGHV1OR16-3, ING3, CEACAM4, TPMTP4, SMIM1, ITGA2B, SLC39A3, AC090286.2, SH3KBP1, MRPL55, RP11-10L12.1, AC005237.2, TSPYL6, PSME1, VSIR, SYNGR2, AC006335.2, OSTF1, RP13-26D14.2, S100A9, PSMB9,
PADI4, PIP4K2A, AC012314.19, CCNDBP1, RNASE2, CFP, RP11-115A14.1, POPDC3, IGLVV-66, MTCO3P23, TESC, RPUSD3, KCNH3, RPH3A, SPTA1, LSM10, SRI, RP3-340B19.5, GSTP1, DEFA3, RP11-182I10.2, HDDC3, CTC-287O8.1, DEFA1B, NLRP12,
RPL21P123, NINJ2, SRP14, RP11-1394O16.1, RNF7, FOXP1, FOLR3, ZNF511, PDCD6, MSRB1, AL078584.1, PAN3, PAIP2, LILRA2, TBCB, CTD-3214H19.16, RP11-318I4.2, NUTF2P4, ATRAID, KLF6, FPR1, HAL, NUDT16L1, DEFA4, CROCC2,
MYL12B, CTBP2P8, ISCA2, CHP1, MT1XP1, IGKV2D-30, FIBP, PSMB10, MRPL57P3, CBX3P3, XKR8, DUSP1, TMSB4X, S100A8, RAB3D, IDH3B, MTARC1, RP11-629O1.3, AF238380.8, KRT18P31, OR10N1P, ARRDC1, RP11-632K20.8, CYC1, GCA,
RPL39P26, ICAM3, PPIAP2, RP11-697H9.5, STK16, TMEM256-PLSCR3, CD1D, GPBAR1, C16orf54, RP11-232D9.2, NDUFAF3, RBP7, NFE2, VMO1, ATP5IF1, RP11-829H16.5, GSTK1, TRGJP, CORO1A, LAMTOR5, PSMB1, NT5C, USP3, TPMTP2, CMTM2,
TSPO, RP4-576H24.2, RP11-454P7.3, CUEDC2, RPS2P44, NOL12, EIF2B1, ARIH2, RP11-678B3.1, RP11-432M8.13, PLBD1, RP11-586K12.13, BACC1, IDH3G, AC019206.1, RP11-345J4.5, SIRAL2, FCN1, ZNF839P1, GLIPR2, DHPS, SKIC8, PDSS1P1, MPP7, PYCARD,
ANAPC16, RPA2, VPS25, RP11-420A21.1, RP11-515C16.1, DPY30, EEF1DP3, EXOSC5, TSPAN16, POP7, ASMTL, XXBAC-BPGBPG34I8.2, SHKBP1, CSF3R, DUT, AC108059.2, STK17B, VSTM1, LILRA1, IGLV3-13, LGALS12, MTND1P24, OTUB1, ASGR1, C1orf56,
RGS19, COQ2, RP11-40B20.1, HMGN1P12, SUCLG1, SIRPB1, RP11-217F16.1, SPSB3, TKT, RP11-767L7.2, RP11-417B4.3, OAZ1, CYB561D2, HMGN1P2, RP11-572P18.1, POLR2G, TSC22D3, RAB37, PIGC, UBL7, COPS3, GCAT, F12, SNRPC, TLR5,
RP1-37M3.8, METTL23, CNPY2, CLCN1, LXN, ICAM2, RLBP1, GAPDHP59, CNBP, OXLD1, LSM3P2, PHYKPL, DENND10, IGHV1OR16-1, INPP5K, RPL21P38, LTB4R, ARPC2, EAPP, MTCO1P19, IGLV2-28, RP11-201O14.2, AC010970.2, CDC42, NDUFA12
